Organism: Macaca mulatta
Source: Gene Ontology annotations
Aspect: biological process
Evidence codes: IEA electronic annotation

Genes annotated directly (3):
- APLNR (apelin receptor): involved in, IEA
- MYOCD (myocardin): involved in, IEA
- QKI (QKI, KH domain containing RNA binding): involved in, IEA

Further genes annotated to more specific terms (9):
EDNRA EFEMP2 ENG GATA6 HES1 HEY2 MESP1 NOTCH1 RAMP2

GO term: vascular associated smooth muscle cell differentiation
The process in which a relatively unspecialized cell acquires specialized features of a vascular smooth muscle cell.
Identifier: GO:0035886
Synonyms: vascular smooth muscle cell differentiation; VSMC differentiation
Parent terms: is a smooth muscle cell differentiation; part of vasculature development
Child terms with annotated genes: cardiac vascular smooth muscle cell differentiation (3); vascular associated smooth muscle cell development (7)
